Organism: Escherichia coli K-12
Source: Gene Ontology annotations
Aspect: biological process
Evidence codes: IBA biological aspect of ancestor; IMP mutant phenotype

Genes annotated directly (1):
- tilS (tRNA(Ile)-lysidine synthetase): acts upstream of or within, IMP PMID:14527414 | involved in, IBA

GO term: tRNA wobble base lysidine biosynthesis
The process in which the carbonyl of cytosine at position 34 of a tRNA is post-transcriptionally replaced by lysine.
Identifier: GO:0002136
Parent terms: is a tRNA wobble cytosine modification
